# Severe muscular hypotonia

Organism: Homo sapiens
Source: Human Phenotype Ontology gene annotations

A severe degree of muscular hypotonia characterized by markedly reduced muscle tone.

Genes with this phenotype in their diseases (70):
- ACTA1 (actin alpha 1, skeletal muscle): Intermediate nemaline myopathy (ORPHA:171433, very frequent); Severe congenital nemaline myopathy (ORPHA:171430, frequent)
- AIFM1 (apoptosis inducing factor mitochondria associated 1): Severe X-linked mitochondrial encephalomyopathy (ORPHA:238329, very frequent)
- ALG14 (ALG14 UDP-N-acetylglucosaminyltransferase subunit): myopathy, epilepsy, and progressive cerebral atrophy (OMIM:619036, 5/5)
- ARID2 (AT-rich interaction domain 2): Coffin-Siris syndrome 6 (OMIM:617808, 1/1)
- ASCC1 (activating signal cointegrator 1 complex subunit 1): spinal muscular atrophy with congenital bone fractures 2 (OMIM:616867, 2/2)
- B3GALNT2 (beta-1,3-N-acetylgalactosaminyltransferase 2): muscular dystrophy-dystroglycanopathy (congenital with brain and eye anomalies), type a, 11 (OMIM:615181, 4/7)
- B4GAT1 (beta-1,4-glucuronyltransferase 1): muscular dystrophy-dystroglycanopathy (congenital with brain and eye anomalies), type A13 (OMIM:615287)
- BICD2 (BICD cargo adaptor 2): spinal muscular atrophy, lower extremity-predominant, 2b, prenatal onset, autosomal dominant (OMIM:618291)
- BMP4 (bone morphogenetic protein 4): microphthalmia with brain and digit anomalies (OMIM:607932)
- CARS2 (cysteinyl-tRNA synthetase 2, mitochondrial): combined oxidative phosphorylation defect type 27 (OMIM:616672)
- CCDC174 (coiled-coil domain containing 174): severe hypotonia-psychomotor developmental delay-strabismus-cardiac septal defect syndrome (OMIM:616816)
- DMXL2 (Dmx like 2): developmental and epileptic encephalopathy, 81 (OMIM:618663, 6/6)
- DOLK (dolichol kinase): DK1-CDG (ORPHA:91131, occasional)
- DPM2 (dolichyl-phosphate mannosyltransferase subunit 2, regulatory): congenital muscular dystrophy with intellectual disability and severe epilepsy (OMIM:615042)
- EEFSEC (eukaryotic elongation factor, selenocysteine-tRNA specific): neurodevelopmental disorder with progressive spasticity and brain abnormalities (OMIM:621102, 2/2)
- FKBP14 (FKBP prolyl isomerase 14): Kyphoscoliotic Ehlers-Danlos syndrome due to FKBP22 deficiency (ORPHA:300179, very frequent)
- FKRP (fukutin related protein): muscular dystrophy-dystroglycanopathy (congenital with brain and eye anomalies), type A1 (OMIM:236670); muscular dystrophy-dystroglycanopathy (congenital with brain and eye anomalies), type A5 (OMIM:613153)
- FKTN (fukutin): muscular dystrophy-dystroglycanopathy (congenital with brain and eye anomalies), type A1 (OMIM:236670)
- GCDH (glutaryl-CoA dehydrogenase): Glutaryl-CoA dehydrogenase deficiency (ORPHA:25, occasional)
- GCH1 (GTP cyclohydrolase 1): GTP cyclohydrolase I deficiency with hyperphenylalaninemia (OMIM:233910)
- GPT2 (glutamic--pyruvic transaminase 2): Postnatal microcephaly-infantile hypotonia-spastic diplegia-dysarthria-intellectual disability syndrome (ORPHA:477673, frequent)
- GRIN1 (glutamate ionotropic receptor NMDA type subunit 1): neurodevelopmental disorder with or without hyperkinetic movements and seizures, autosomal dominant (OMIM:614254)
- IBA57 (iron-sulfur cluster assembly factor IBA57): multiple mitochondrial dysfunctions syndrome 3 (OMIM:615330)
- ITPA (inosine triphosphatase): developmental and epileptic encephalopathy, 35 (OMIM:616647)
- KLHL40 (kelch like family member 40): Severe congenital nemaline myopathy (ORPHA:171430, frequent)
- KLHL41 (kelch like family member 41): Intermediate nemaline myopathy (ORPHA:171433, very frequent); Severe congenital nemaline myopathy (ORPHA:171430, frequent)
- LARGE1 (LARGE xylosyl- and glucuronyltransferase 1): muscular dystrophy-dystroglycanopathy (congenital with brain and eye anomalies), type A1 (OMIM:236670); muscular dystrophy-dystroglycanopathy (congenital with brain and eye anomalies), type A6 (OMIM:613154)
- LMOD3 (leiomodin 3): nemaline myopathy 10 (OMIM:616165, 21/21); Severe congenital nemaline myopathy (ORPHA:171430, frequent)
- MPLKIP (M-phase specific PLK1 interacting protein): trichothiodystrophy 4, nonphotosensitive (OMIM:234050, occasional)
- MPZ (myelin protein zero): neuropathy, congenital hypomyelinating, 2 (OMIM:618184)
- MTM1 (myotubularin 1): X-linked centronuclear myopathy (ORPHA:596, frequent); X-linked myotubular myopathy (OMIM:310400)
- MYMK (myomaker, myoblast fusion factor): Carey-Fineman-Ziter syndrome 1 (OMIM:254940)
- NDUFS6 (NADH:ubiquinone oxidoreductase subunit S6): mitochondrial complex I deficiency, nuclear type 9 (OMIM:618232)
- NEB (nebulin): Intermediate nemaline myopathy (ORPHA:171433, very frequent); Severe congenital nemaline myopathy (ORPHA:171430, frequent)
- PEX1 (peroxisomal biogenesis factor 1): Zellweger syndrome (ORPHA:912, very frequent)
- PEX10 (peroxisomal biogenesis factor 10): Zellweger syndrome (ORPHA:912, very frequent)
- PEX11B (peroxisomal biogenesis factor 11 beta): Zellweger syndrome (ORPHA:912, very frequent)
- PEX12 (peroxisomal biogenesis factor 12): Zellweger syndrome (ORPHA:912, very frequent)
- PEX13 (peroxisomal biogenesis factor 13): peroxisome biogenesis disorder 11A (Zellweger) (OMIM:614883); Zellweger syndrome (ORPHA:912, very frequent)
- PEX14 (peroxisomal biogenesis factor 14): Zellweger syndrome (ORPHA:912, very frequent)
- PEX16 (peroxisomal biogenesis factor 16): Zellweger syndrome (ORPHA:912, very frequent)
- PEX19 (peroxisomal biogenesis factor 19): Zellweger syndrome (ORPHA:912, very frequent)
- PEX2 (peroxisomal biogenesis factor 2): Zellweger syndrome (ORPHA:912, very frequent)
- PEX26 (peroxisomal biogenesis factor 26): peroxisome biogenesis disorder 7A (Zellweger) (OMIM:614872, 1/1); Zellweger syndrome (ORPHA:912, very frequent)
- PEX3 (peroxisomal biogenesis factor 3): Zellweger syndrome (ORPHA:912, very frequent)
- PEX5 (peroxisomal biogenesis factor 5): Zellweger syndrome (ORPHA:912, very frequent)
- PEX6 (peroxisomal biogenesis factor 6): Zellweger syndrome (ORPHA:912, very frequent)
- PGAP2 (post-GPI attachment to proteins 2): hyperphosphatasia with impaired intellectual development syndrome 3 (OMIM:614207, 1/3)
- PIGG (phosphatidylinositol glycan anchor biosynthesis class G (EMM blood group)): intellectual disability, autosomal recessive 53 (OMIM:616917)
- PIGN (phosphatidylinositol glycan anchor biosynthesis class N): Multiple congenital anomalies-hypotonia-seizures syndrome (ORPHA:280633, very frequent)
- PNPT1 (polyribonucleotide nucleotidyltransferase 1): combined oxidative phosphorylation defect type 13 (OMIM:614932, 2/2)
- POMGNT1 (protein O-linked mannose N-acetylglucosaminyltransferase 1 (beta 1,2-)): muscular dystrophy-dystroglycanopathy (congenital with brain and eye anomalies), type A3 (OMIM:253280)
- POMT1 (protein O-mannosyltransferase 1): muscular dystrophy-dystroglycanopathy (congenital with brain and eye anomalies), type A1 (OMIM:236670)
- POMT2 (protein O-mannosyltransferase 2): muscular dystrophy-dystroglycanopathy (congenital with brain and eye anomalies), type A1 (OMIM:236670); muscular dystrophy-dystroglycanopathy (congenital with brain and eye anomalies), type A2 (OMIM:613150)
- PTBP1 (polypyrimidine tract binding protein 1): STAD syndrome (OMIM:621495, 1/2)
- PURA (purine rich element binding protein A): PURA-related severe neonatal hypotonia-seizures-encephalopathy syndrome due to a point mutation (ORPHA:438216, occasional); Severe neonatal hypotonia-seizures-encephalopathy syndrome due to 5q31.3 microdeletion (ORPHA:314655, occasional)
- RBMX (RNA binding motif protein X-linked): Severe X-linked intellectual disability, Gustavson type (ORPHA:3078, occasional)
- RMND1 (required for meiotic nuclear division 1 homolog): combined oxidative phosphorylation defect type 11 (OMIM:614922)
- SLC25A1 (solute carrier family 25 member 1): D,L-2-hydroxyglutaric aciduria (OMIM:615182)
- SLC25A12 (solute carrier family 25 member 12): developmental and epileptic encephalopathy, 39 (OMIM:612949, 1/1)
- SLC39A8 (solute carrier family 39 member 8): SLC39A8-CDG (ORPHA:468699, very frequent)
- SNRPN (small nuclear ribonucleoprotein polypeptide N): Prader-Willi syndrome due to translocation (ORPHA:177907, frequent)
- STRADA (STE20 related adaptor alpha): Polyhydramnios-megalencephaly-symptomatic epilepsy syndrome (ORPHA:500533, occasional)
- TBC1D24 (TBC1 domain family member 24): developmental and epileptic encephalopathy, 16 (OMIM:615338)
- TBCK (TBC1 domain containing kinase): hypotonia, infantile, with psychomotor retardation and characteristic facies 3 (OMIM:616900, 5/5); TBCK-related encephalopathy-severe hypotonia-craniofacial dysmorphism syndrome (ORPHA:488632, very frequent)
- TPM3 (tropomyosin 3): Intermediate nemaline myopathy (ORPHA:171433, very frequent)
- TRIP4 (thyroid hormone receptor interactor 4): spinal muscular atrophy with congenital bone fractures 1 (OMIM:616866, 5/5)
- UBA1 (ubiquitin like modifier activating enzyme 1): infantile-onset X-linked spinal muscular atrophy (OMIM:301830)
- VAMP1 (vesicle associated membrane protein 1): myasthenic syndrome, congenital, 25, presynaptic (OMIM:618323)
- ZNHIT3 (zinc finger HIT-type containing 3): PEHO syndrome (OMIM:260565); PEHO syndrome (ORPHA:2836, very frequent)

Identifier: HP:0006829
Synonyms: Hypotonia, severe; Severely decreased muscle tone
Parent terms: is a Hypotonia
